Organism: Homo sapiens
Source: Probes & Drugs

Targets (8):
- DRD2 (dopamine receptor D2): biochemical pActivity 6.6; cellular pActivity 7.37
- HTR2C (5-hydroxytryptamine receptor 2C): biochemical pActivity 5.45
- DRD1 (dopamine receptor D1): biochemical pActivity 6.47
- HTR2A (5-hydroxytryptamine receptor 2A): biochemical pActivity 6.96
- DRD3 (dopamine receptor D3): biochemical pActivity 6.39; cellular pActivity 6.75
- DRD4 (dopamine receptor D4): biochemical pActivity 7.76; cellular pActivity 8.12
- HRH1 (histamine receptor H1): biochemical pActivity 6.8
- HTR1A (5-hydroxytryptamine receptor 1A): biochemical pActivity 7.04

Compound: PD091623
